Microvillus inclusion disease
Homo sapiens, Enrichr library Rare Diseases AutoRIF ARCHS4 Predictions

Set type: genes associated with a disease
Resource: https://amp.pharm.mssm.edu/geneshot/

Genes (200):
ACE, ACE2, ACOX1, ACSL5, ACSS2, ADAMDEC1, ADH1C, AGPAT2, AKR7A3, ALDOB, AMN, ANO6, ANPEP, ANXA11, AOC1, APOBEC1, ARFGEF2, ARHGEF16, ATP8B1, B3GNT3, BAIAP2L2, BTNL3, BTNL8, C1orf115, CANT1,
CAPN5, CAST, CCDC68, CCL15-CCL14, CDC42EP5, CDH17, CDHR2, CDHR5, CDKN2B, CDX1, CDX2, CEACAM1, CEACAM5, CES2, CGN, CHP2, CLCA1, CLCA4, CLDN23, CLDN7, CLMN, CLRN3, CMPK1, CPO, CPT1A,
CREB3L3, CTNND1, CTSA, CYP4F12, DGAT1, DHRS11, DMBT1, DNM2, DPEP1, ELF3, ENPEP, ENTPD5, ENTPD8, EPB41L4B, EPCAM, EPS8L2, EPS8L3, ESRRA, FABP1, FABP2, FAM120A, FAM3B, FAM3D, FCGBP, FCGRT,
FUT3, FXYD3, GAK, GBA3, GNA11, GPA33, GPT, GUCA2A, GUCA2B, GUCY2C, HHLA2, HKDC1, HNF4A, HNF4G, HPGD, HSD11B2, IL13RA1, ISX, KCNQ1, KHK, KLF5, KRT20, LGALS4, LRP10, LYPD8,
MALL, MALRD1, MAOA, MAPK13, MEP1A, MEP1B, MGAM, MGAM2, MGAT4B, MINK1, MISP, MOGAT2, MTMR11, MTTP, MUC13, MUC17, MUC3A, MVP, MYH14, MYO15B, MYO1A, MYO1D, MYO5B, NBL1, NHERF4,
NR1H4, NR1I2, NUCB1, NXPE4, OLFM4, PACSIN2, PBLD, PCK1, PCK2, PHGR1, PIGR, PLA2G2A, PLB1, PLCB3, PLEKHG6, PLS1, POF1B, PPP1R14D, PRAP1, PRR15L, PRSS8, PTPRH, RBM47, RBP2, RETNLB,
RETSAT, RRBP1, RXRA, SDCBP2, SEC16B, SELENOP, SI, SLC10A2, SLC13A2, SLC17A4, SLC23A1, SLC26A2, SLC26A3, SLC36A1, SLC39A5, SLC46A3, SLC51B, SLC5A9, SLC6A19, SLC7A9, SLC9A3, SMPDL3A, SOWAHB, SPINT1, ST14,
ST6GALNAC1, SUCLG2, TDP2, TEP1, TGOLN2, TJP3, TM9SF3, TMBIM1, TMEM127, TMEM238L, TMEM37, TMEM45B, TMEM54, TMIGD1, TPCN1, TSPAN8, UGT2A3, UGT2B17, USH1C, VDR, VIL1, VILL, VIPR1, XPNPEP2, ZG16
